KIAA0319L
Homo sapiens, miEAA, miRTarBase mature

microRNAs (15):
hsa-miR-432-5p, hsa-miR-3194-3p, hsa-miR-6805-3p, hsa-miR-431-5p, hsa-miR-924, hsa-miR-5689, hsa-miR-129-5p, hsa-miR-128-3p, hsa-miR-5691, hsa-miR-218-5p, hsa-miR-335-5p, hsa-miR-423-3p, hsa-miR-219a-1-3p, hsa-miR-571, hsa-miR-4294
